Influenza A virus (A/Puerto Rico/8/1934(H1N1)) polymerase PB2 (gene: PB2)
Homo sapiens, Enrichr library Virus-Host PPI P-HIPSTer 2020

Set type: human proteins that interact, or are predicted to interact, with a virus or viral protein
Resource: http://phipster.org/

Genes (17):
- BRCA1 (BRCA1 DNA repair associated)
- CDK2 (cyclin dependent kinase 2)
- CSNK2A1 (casein kinase 2 alpha 1)
- GRB2 (growth factor receptor bound protein 2)
- GSK3B (glycogen synthase kinase 3 beta)
- ITGA4 (integrin subunit alpha 4)
- KPNA1 (karyopherin subunit alpha 1)
- KPNA4 (karyopherin subunit alpha 4)
- KPNA6 (karyopherin subunit alpha 6)
- STAT1 (signal transducer and activator of transcription 1)
- TRIB3 (tribbles pseudokinase 3)
- YWHAB (tyrosine 3-monooxygenase/tryptophan 5-monooxygenase activation protein beta)
- YWHAE (tyrosine 3-monooxygenase/tryptophan 5-monooxygenase activation protein epsilon)
- YWHAG (tyrosine 3-monooxygenase/tryptophan 5-monooxygenase activation protein gamma)
- YWHAH (tyrosine 3-monooxygenase/tryptophan 5-monooxygenase activation protein eta)
- YWHAQ (tyrosine 3-monooxygenase/tryptophan 5-monooxygenase activation protein theta)
- YWHAZ (tyrosine 3-monooxygenase/tryptophan 5-monooxygenase activation protein zeta)
